# nucleotide binding

Organism: Candida albicans SC5314
Source: Gene Ontology annotations
Aspect: molecular function
Further genes annotated only to more specific terms: 556
Evidence codes: IDA direct assay; IEA electronic annotation; IMP mutant phenotype; ISS sequence or structural similarity; NAS non-traceable author statement

Binding to a nucleotide, any compound consisting of a nucleoside that is esterified with (ortho)phosphate or an oligophosphate at any hydroxyl group on the ribose or deoxyribose.

Genes annotated directly (4):
- CDC10 (septin): enables, ISS PMID:8152419
- CDC3 (septin): enables, ISS PMID:8152419
- CDR1 (ATP-binding cassette multidrug transporter): enables, IMP PMID:15850398; IDA PMID:15850398
- NBP35 (pseudo): enables, NAS PMID:15273122

Genes annotated directly: enables, IEA (36):
ADE12 ALA1 CAALFM_C112240CA CAALFM_C200880WA CAALFM_C202490CA CAALFM_C504990WA CAALFM_C600390WA CAALFM_C602560WA CAALFM_C701170CA CAALFM_CR01630CA CCC2 CRP1 DLH1 DNF1 DNF2 DNF3 DRS2 ENA2 ENA21 KRS1 MSK1 NEO1 PMA1 PMC1 PMR1
POL1 POL2 POL3 RAD51 REV3 RPB4 RRP6 SES1 SGS1 SPF1 THS1

Identifier: GO:0000166
Parent terms: is a nucleoside phosphate binding; is a heterocyclic compound binding
Child terms with annotated genes: purine nucleotide binding (516); pyrimidine nucleotide binding (1); cyclic nucleotide binding (1); ribonucleotide binding (496); flavin adenine dinucleotide binding (55)
